Organism: Sus scrofa
Source: Gene Ontology annotations
Aspect: cellular component
Evidence codes: IEA electronic annotation

Genes annotated directly (1):
- SAMM50 (SAMM50 sorting and assembly machinery component): located in, IEA

Further genes annotated to more specific terms (188):
A0A287AS79, A0A287BBW3, A0A287BD08, A0A287BQP7, A0A5G2QRP7, A0A5G2QZ41, A0A5G2R996, A0A8W4FA48, A0A8W4FDY7, A0A8W4FFE5, A0A8W4FG15, ABCB6, ACACB, ACSL1, ACSL4, ACSL5, ACSL6, AIFM2, AKAP1, ANGEL1, ARMC1, ARMC10, ARMC12, ARMCX1, ARMCX2,
ARMCX3, ATAD1, ATF2, BAD, BAK1, BAX, BCL2L1, BCL2L10, BCL2L2, BECN1, BID, BNIP1, BNIP3, BNIP3L, BOK, CCDC127, CHDH, CISD2, CLMN, CNR1, COX14, CPT1A, CPT1B, CYB5B, CYB5D2,
CYB5R3, DAO, DELE1, DHCR7, DMPK, DNAJC11, EMD, EXD2, FATE1, FGD4, FIS1, FOXO3, FUNDC1, FUNDC2, GDAP1, GHRHR, GK, GK2, GPAM, GRK2, HADHB, HAX1, HK1, HK2, HK3,
HKDC1, ITPRIP, KASH5, KDSR, KMO, LOC100520992, LRRK2, LTC4S, MAOA, MAOB, MAPKAP1, MARCHF5, MAVS, MFF, MFN1, MFN2, MGST1, MIEF1, MIEF2, MIGA1, MIGA2, MIMS2, MSTO1, MTARC2, MTCH1,
MTCH2, MTFR1L, MTOR, MTX1, MTX2, MTX3, MUL1, MYO19, NAV3, NEU4, NLRX1, NME3, NME4, PDE2A, PGAM5, PGRMC1, PGRMC2, PI4KB, PIGBOS1, PINK1, PLA2G2A, PLD6, PPP1CC, PPP1R15A, PPTC7,
PSEN1, PTGS2, PTRH2, QTRT1, QTRT2, RAB32, RETSAT, RHOT1, RHOT2, RMDN3, RPS6KB1, RSAD2, RTN4IP1, SERAC1, SFXN2, SH3GLB1, SIGMAR1, SLC22A3, SLC25A46, SLC25A47, SLC44A2, SLC8A3, SMIM26, SNN, SOX10,
SPART, SPATA18, SPATA19, SPIRE1, STAR, STARD7, STING1, SYNE2, SYNE3, SYNE4, SYNJ2BP, TAFAZZIN, TIGAR, TMEM53, TOMM20, TOMM20L, TOMM22, TOMM34, TOMM40, TOMM40L, TOMM5, TOMM7, TOMM70, TRAF3IP3, TSPO,
TSPO2, UBC, UBE2D1, UFL1, USP30, VAT1, VDAC1, VDAC2, VDAC3, VPS13A, VPS13C, VPS13D, ZNFX1

GO term: outer membrane
The external membrane of Gram-negative bacteria or certain organelles such as mitochondria and chloroplasts; freely permeable to most ions and metabolites.
Identifier: GO:0019867
Parent terms: is a membrane
Child terms with annotated genes: organelle outer membrane (189)
